detection of calcium ion
Homo sapiens, Harmonizome dataset GO Biological Process Annotations

The series of events in which a calcium ion stimulus is received by a cell and converted into a molecular signal. (Gene Ontology, GO_0005513)

Link: http://amigo.geneontology.org/amigo/term/GO:0005513
Set type: biological process
Association: gene-biological process associations from curated gene annotations
Measurement: association by literature curation

Genes (10):
- SYT1 (synaptotagmin 1)
- KCNMB1 (potassium calcium-activated channel subfamily M regulatory beta subunit 1)
- KCNMB4 (potassium calcium-activated channel subfamily M regulatory beta subunit 4)
- KCNIP2 (potassium voltage-gated channel interacting protein 2)
- RYR2 (ryanodine receptor 2)
- CASQ2 (calsequestrin 2)
- KCNMB3 (potassium calcium-activated channel subfamily M regulatory beta subunit 3)
- KCNMB2 (potassium calcium-activated channel subfamily M regulatory beta subunit 2)
- CASR (calcium sensing receptor)
- STIM1 (stromal interaction molecule 1)
